# RP11-483I13.5

Organism: Homo sapiens
Source: miEAA, NPInter mature

microRNAs (1):
- hsa-miR-106a-3p
